GO term: RNA modification
Species: Gallus gallus
Database: Gene Ontology annotations
Description: The covalent alteration of one or more nucleotides within an RNA molecule to produce an RNA molecule with a sequence that differs from that coded genetically.
Identifier: GO:0009451
Parent terms: is a RNA metabolic process; is a macromolecule modification
Child terms with annotated genes: rRNA modification (23); RNA methylation (49); pseudouridine synthesis (20); tRNA modification (76); base conversion or substitution editing (9); mRNA modification (19); oxidative RNA demethylation (2); snRNA modification (6); mitochondrial RNA modification (12); RNA acetylation (1)
Aspect: biological process
Evidence codes: IEA electronic annotation

Genes annotated directly: involved in, IEA (15):
METTL16 PUS3 DKC1 RPUSD1 PUS7L RPUSD2 RPUSD3 A0A8V0ZNS1 PUSL1 A0A8V0ZRA9 PUS1 PUS7 TRUB2 RPUSD4 PUS10

Further genes annotated to more specific terms (111):
A0A8V0Y1R2 A1CF ADAR ADARB1 ADARB2 ADAT2 AICDA ALKBH1 ALKBH8 APOBEC2 BCDIN3D CDK5RAP1 CDKAL1 CMTR1 CTU2 DALRD3 DIMT1 DTWD1 DTWD2 DUS1L DUS2 DUS3L DUS4L ELP2 ELP3
ELP4 ELP6 EMG1 FASTKD2 FDXACB1 FTSJ1 FTSJ3 GAR1 GTDC1 GTPBP3 HENMT1 HNRNPAB IKBKAP JMJD6 LARP7 LOC107051715 LOC112532301 LOC416924 LOC418114 METTL14 METTL15 METTL25B METTL2B METTL3 METTL4
METTL6 MOCS3 MPST MRM1 MRM2 MRM3 MTFMT MTO1 NAF1 NAT10 NHP2 NOP2 NSUN2 NSUN3 NSUN4 NSUN5 OSGEPL1 PTCD1 QNG1 QTRT2 RAMAC RBM47 RNMT SARS1 SEPSECS
SLC35F2 SPOUT1 TARBP1 TFB1M TFB2M TGS1 THADA THG1L THUMPD1 THUMPD2 THUMPD3 TRDMT1 TRIT1 TRMT10A TRMT10B TRMT10C TRMT12 TRMT13 TRMT1L TRMT44 TRMT5 TRMT6 TRMT61A TRMT61B TRMT9B
TRMU TSR3 TYW1 TYW3 TYW5 URM1 WBSCR22 WDR4 WTAP YRDC ZCCHC4
